Organism: Homo sapiens
Source: Human Phenotype Ontology gene annotations

Genes with this phenotype in their diseases (2):
- SREBF1 (sterol regulatory element binding transcription factor 1): IFAP syndrome 2 (OMIM:619016, 10/12)
- MBTPS2 (membrane bound transcription factor peptidase, site 2): IFAP syndrome 1, with or without BRESHECK syndrome (OMIM:308205, 10/13)

Phenotype: Ichthyosis follicularis
Ichthyosis follicularis is characterized by widespread non inflammatory thorn-like follicular projections. Dyskeratotic papules are most pronounced over the extensor extremities and scalp and are symmetrically distributed.
Identifier: HP:0031291
Parent terms: is a Ichthyosis
